Phenotype: abolished mitotic sister chromatid separation
Species: Schizosaccharomyces pombe
Database: PomBase single-locus phenotype annotations
Description: A cellular process phenotype in which mitotic sister chromatid separation does not occur.
Identifier: FYPO:0001946
Synonyms: abolished mitotic chromosome separation; absent mitotic sister chromatid separation; mitotic sister chromatid separation abolished
Parent terms: is a abnormal mitotic sister chromatid separation
Child terms with annotated genes: mitotic spindle elongation without chromosome separation (15); inviable following spore germination, single cell division, abolished mitotic sister chromatid separation (2)

Genes whose perturbation gives this phenotype (19):
- ark1 (aurora kinase): ark1-as2 (amino_acid_mutation, Not assayed or wild type, microscopy) PMID:21633354; ark1delta (deletion, microscopy) PMID:11792803
- cnd2 (condensin complex non-SMC subunit Cnd2): cnd2-3A (amino_acid_mutation, Not assayed or wild type, microscopy) PMID:21633354
- cnp20 (centromere receptor protein cnp20): cnp20-ts1 (unknown, Not assayed or wild type, microscopy) PMID:19758558
- cnp3 (centromere protein): cnp3delta (deletion, microscopy) PMID:19758558
- csm1 (microtubule-site clamp monopolin complex subunit Csm1/Pcs1): csm1delta (deletion, microscopy) PMID:19758558
- cut1 (separase): cut1delta (deletion, microscopy) PMID:8978688
- cut11 (spindle pole body docking protein Cut11): cut11-2 (amino_acid_mutation, Not assayed or wild type, microscopy) PMID:9763447
- cut2 (securin cut2): cut2-ddm (amino_acid_mutation, Overexpression, cell growth assay) PMID:9312055; cut2delta80N (partial_amino_acid_deletion, Not assayed or wild type, microscopy) PMID:26527280; cut2-dm2 (amino_acid_mutation, Overexpression, cell growth assay) PMID:9312055; 1 more
- cut23 (anaphase-promoting complex TPR lobe subcomplex subunit Apc8): cut23-P (amino_acid_mutation, Not assayed or wild type, microscopy) PMID:11777938
- cut9 (anaphase-promoting complex TPR lobe subcomplex subunit Cut9/Apc6): cut9-665 (amino_acid_mutation, Not assayed or wild type, microscopy) PMID:7798319
- dbl2 (DNA recombination protein Dbl2): dbl2delta (deletion, microscopy) PMID:27304859
- dis1 (TOG/XMAP215 microtubule plus end tracking polymerase Dis1): dis1-288 (unknown, Not assayed or wild type, microscopy) PMID:3409871
- dis2 (type 1 serine/threonine-protein phosphatase catalytic subunit Dis2): dis2-11 (amino_acid_mutation, Not assayed or wild type, microscopy) PMID:3409871
- dis3 (3'-5' exoribonuclease subunit Dis3): dis3-54 (amino_acid_mutation, Not assayed or wild type, microscopy) PMID:17380189
- fft3 (protein Fft3): fft3delta (deletion, microscopy) PMID:21437270
- fta1 (kinetochore protein fta1): fta1-ts (unknown, Not assayed or wild type, microscopy) PMID:19758558
- sad1 (protein Sad1): sad1delta (deletion, microscopy) PMID:7744953
- spc7 (outer kinetochore KNL network protein, KNL-1 family member, blinkin, Spc7): spc7-30 (unknown, Not assayed or wild type, microscopy) PMID:17442892; spc7-24 (unknown, Not assayed or wild type, microscopy) PMID:17442892; spc7-23 (nucleotide_mutation, Not assayed or wild type, microscopy) PMID:17442892
- wip1 (CENP-W family protein Wip1): wip1delta (deletion, microscopy) PMID:21270388

Further genes annotated to more specific terms (13):
sos7 cbf11 top2 mal2 cut14 cdc2 ubc4 gef1 fta2 dma1 cut15 bir1 alp14
